Drugs and their targets in the Therapeutic Target Database (DSigDB)
Organism: Homo sapiens

HARMINE: inhibitor of MAOA
isocarboxazid: inhibitor of MAOA; drug s of MAOA
cis-2-phenylcyclopropylamine: inhibitor of MAOA
moclobemide: inhibitor of MAOA; drug s of MAOA
ethyl 4-[(2-oxochromene-3-carbonyl)amino]benzoate: inhibitor of MAOA
Dimethyldecylphosphine oxide: inhibitor of MAOA
Psoralen: inhibitor of MAOA, MAOB
Jatrosom: multitarget of MAOA, MAOB; inhibitor of MAOA, MAOB; drug s of MAOA, MAOB
CHF-3381: multitarget of MAOA, MAOB; inhibitor of MAOA, MAOB; drug s of MAOA, MAOB
piperine: inhibitor of MAOA, MAOB
Cgs-19281A: inhibitor of MAOA, MAOB
Toloxatone: inhibitor of MAOA, MAOB
iproniazid: inhibitor of MAOA, MAOB
Semicarbazide: inhibitor of MAOA, MAOB
CHEMBL6557: inhibitor of MAOA, MAOB
Mofegiline: inhibitor of MAOA, MAOB
Isatin: inhibitor of MAOB
8-(3-Fluorobenzyloxy)caffeine: inhibitor of MAOB
8-(3-Methylbenzyloxy)caffeine: inhibitor of MAOB
(R/R)BEFLOXATONE: inhibitor of MAOB
Lazabemide: inhibitor of MAOB
farnesol: inhibitor of MAOB
8-[(3-Trifluoromethyl)benzyloxy]caffeine: inhibitor of MAOB
SULFADOXINE: inhibitor of MAOB
CHEMBL1222280: inhibitor of MAOB
8-(3-Methoxybenzyloxy)caffeine: inhibitor of MAOB
8-(3-Bromobenzyloxy)caffeine: inhibitor of MAOB
pargyline: inhibitor of MAOB; drug s of MAOB
8-(3-Chlorobenzyloxy)caffeine: inhibitor of MAOB
7-fluoro-2-phenyl-4H-chromen-4-one: inhibitor of MAOB
Selegiline hydrochloride: inhibitor of MAOB
8-Benzyloxycaffeine: inhibitor of MAOB
(E)-6-Styrylisatin: inhibitor of MAOB
CHEMBL45069: inhibitor of MAOB; drug s of MAOB
rasagiline: inhibitor of MAOB; drug s of MAOB
Phenelzine: inhibitor of MAOB; drug s of MAOB
Cordoin: inhibitor of MAOB
(E)-5-Styrylisatin: inhibitor of MAOB
4'-Methoxyflavanone: inhibitor of MAOB
Methyl piperate: inhibitor of MAOB
